# negative regulation of cellular respiration

Organism: Drosophila melanogaster
Source: Gene Ontology annotations
Aspect: biological process
Evidence codes: IBA biological aspect of ancestor

Any process that stops, prevents or reduces the frequency, rate or extent of cellular respiration.

Genes annotated directly (1):
- osi (orsai): involved in, IBA

Further genes annotated to more specific terms (1):
- MAPk-Ak2 (MAP kinase activated protein-kinase-2)

Identifier: GO:1901856
Synonyms: down regulation of cellular respiration; down regulation of oxidative metabolic process; down regulation of oxidative metabolism; down-regulation of cellular respiration; down-regulation of oxidative metabolic process; down-regulation of oxidative metabolism
Parent terms: is a negative regulation of metabolic process; is a regulation of cellular respiration
Regulates: negatively regulates cellular respiration
Child terms with annotated genes: negative regulation of oxidative phosphorylation (2)
